# axolemma

Organism: Macaca mulatta
Source: Gene Ontology annotations
Aspect: cellular component
Evidence codes: IBA biological aspect of ancestor; IEA electronic annotation

The portion of the plasma membrane surrounding an axon; it is a specialized trilaminar random mosaic of protein molecules floating within a fluid matrix of highly mobile phospholipid molecules, 7-8 nm in thickness.

Genes annotated directly (3):
- ROBO2 (roundabout guidance receptor 2): is active in, IBA
- ROBO3 (roundabout guidance receptor 3): is active in, IBA
- ROBO1 (roundabout guidance receptor 1): is active in, IBA

Genes annotated directly: located in, IEA (5):
- CHRNA7 (cholinergic receptor nicotinic alpha 7 subunit)
- CNTNAP2 (contactin associated protein 2)
- KCNC1 (potassium voltage-gated channel subfamily C member 1)
- SLC1A2 (solute carrier family 1 member 2)
- SPTBN1 (spectrin beta, non-erythrocytic 1)

Identifier: GO:0030673
Synonyms: axonal membrane
Parent terms: is a neuron projection membrane; part of main axon
